# coenzyme A

Organism: Homo sapiens
Source: Probes & Drugs

Targets (7):
- NAA50 (N-alpha-acetyltransferase 50, NatE catalytic subunit): cellular pActivity 6.81
- CHAT (choline O-acetyltransferase): biochemical pActivity 4.12
- KAT2B (lysine acetyltransferase 2B): biochemical pActivity 4.38
- CRAT (carnitine O-acetyltransferase): inhibitor
- KAT5 (lysine acetyltransferase 5): biochemical pActivity 4.08
- EP300 (EP300 lysine acetyltransferase): biochemical pActivity 4.34
- HMGCR (3-hydroxy-3-methylglutaryl-CoA reductase): inhibitor
